tauopathies
Homo sapiens, Harmonizome dataset GeneRIF Biological Term Annotations

Set type: biological term
Association: gene-biological term associations from literature-supported statements describing functions of genes
Measurement: association by literature curation

Genes (26):
- ABL1 (ABL proto-oncogene 1, non-receptor tyrosine kinase)
- APP (amyloid beta precursor protein)
- CAPN1 (calpain 1)
- CDK5R1 (cyclin dependent kinase 5 regulatory subunit 1)
- CREB1 (cAMP responsive element binding protein 1)
- DPYSL2 (dihydropyrimidinase like 2)
- FYN (FYN proto-oncogene, Src family tyrosine kinase)
- GRK2 (G protein-coupled receptor kinase 2)
- HSP90AA1 (heat shock protein 90 alpha family class A member 1)
- HSPA13 (heat shock protein family A (Hsp70) member 13)
- HSPA1A (heat shock protein family A (Hsp70) member 1A)
- HSPB2 (heat shock protein family B (small) member 2)
- MAPT (microtubule associated protein tau)
- MARK2 (microtubule affinity regulating kinase 2)
- NMNAT2 (nicotinamide nucleotide adenylyltransferase 2)
- PARK7 (Parkinsonism associated deglycase)
- PLAAT4 (phospholipase A and acyltransferase 4)
- PRKAB1 (protein kinase AMP-activated non-catalytic subunit beta 1)
- PRNP (prion protein (Kanno blood group))
- SLC1A2 (solute carrier family 1 member 2)
- SNCA (synuclein alpha)
- SP1 (Sp1 transcription factor)
- STH (saitohin)
- STUB1 (STIP1 homology and U-box containing protein 1)
- TARDBP (TAR DNA binding protein)
- TGM1 (transglutaminase 1)
